# NADPH dehydrogenase activity

Organism: Danio rerio
Source: Gene Ontology annotations
Aspect: molecular function
Evidence codes: IEA electronic annotation; ISS sequence or structural similarity

Catalysis of the reaction: NADPH + H+ + acceptor = NADP+ + reduced acceptor.

Genes annotated directly (1):
- pyroxd1 (pyridine nucleotide-disulphide oxidoreductase domain 1): enables, IEA; ISS

Further genes annotated to more specific terms (2):
cryz vat1

Identifier: GO:0003959
Parent terms: is a oxidoreductase activity, acting on NAD(P)H
Child terms with annotated genes: quinone reductase (NADPH) activity (2); NADPH dehydrogenase (quinone) activity (1)
